Organism: Homo sapiens
Source: ChEA3 tissue library, liver
Content: genes co-expressed with the factor in samples of this tissue

Co-expressed genes (300):
RGS18 RD3L P2RY12 MLH3 CAVIN2 GNG11 NT5C3AP1 MED12L NT5C3A NAT8B RGS10 ACRBP ENKUR AKAP19 PIP4K2A PDE6H TUBB1 TMEM40 PXT1 PIP4P2 WHAMMP2 LGALS12 RAP2B KIF28P PTCRA
BANK1 ANKDD1B TUBA8 CCL5 PPBPP2 DNM3 GP9 BEND2 DAPP1 TLK1 VN1R110P LMOD3 GP1BA AGBL5 PTP4A2P2 H2AC6 OST4 TRBV7-5 PF4 GLYATL2 TRAPPC3L MAP3K7CL CPNE5 FRMD3 ACCSL
GRAP2 GNG8 MPIG6B FAM81B STON2 E2F6P4 SVIP C12orf76 GUCY1B1 DYTN DDX11L1 CMTM5 SCFD2 SH3BGRL RSU1 PRR29 LIMS1 SPX SLC18A2 RP11-628J14.1 RP11-1180F24.1 PDCD10 BPIFB3 TNNC2 GP6
TLR5 GLYATL1P1 PLEKHA8P1 ATL1 ANKRD55 MAX TRPC2 TPT1P4 WHAMMP3 ZNF185 TRBV7-2 METTL21EP TM6SF1 RP11-142C4.5 CD226 PRUNE1 MMD F13A1 CMTM2 RARRES2P4 NIFKP3 MARCHF2 STMP1 INKA1 CNST
EFHC2 TMEM140 ELOVL7 RP3-370M22.8 RP11-142C4.4 FYB1 YPEL5 NRGN SMIM5 LANCL3 GPR55 DDX11L16 TREML1 ALOX12 ASS1P1 PSTPIP2 RP11-578F21.9 GGTA1P TMEM91 LY6G6F MIR1199 CTD-3214H19.16 RGS6 CXCR2P1 GP5
AP000705.8 TBPL1 ARMC3 PVALB OR2B6 SNAP23 TREML3P PRKAR2B ZNF271P CCDC175 OR2B2 TRBV7-4 SH3BGRL2 LY6G5C NEXN SELP SLA2 SRSF6 MARCKSL1P2 SLFN14 PCP2 CATSPER1 AC007906.1 TRBV5-4 CKLF-CMTM1
TRAPPC2 MFSD1 SKAP2 JSRP1 ESAM CLK3P2 RP11-550F7.1 GP1BB MTURN RAB37 CFAP161 SCGB1C2 RPL23AP37 IL25 TMEM50A PTPN18 CRBN LSMEM1 MEIS1 PCMTD1 H3C10 MCEMP1 ITGA2B RP1-34B20.4 ARHGAP18
ARL6IP5 EMC3 RP11-179A10.2 UBXN11 CCT6A2P RPA1 HACD4 GLYATL1P2 TP53TG3D RP11-420K14.3 MORC1 CARD19 PRIMPOL PCNP CARD16 MBNL1 SLC8A3 GLA SPANXN4 AC006509.7 DNAH12 BEX3 CMTM1 ZNF365 HNRNPA1P40
GNAZ AL356053.1 CCT6A3P TRAPPC1 TXNL4B THEM5 DDX11L9 AP003068.18 RRM2P3 CHRNA2 RP11-368N21.1 SNN ZFAND1 RP11-420K14.2 RUFY1 GPSM3 CYP2F2P KIF2A TTC33 FAM30C ARPC1B LGALSL PTGS1 DDX11L2 P2RX1
C6orf62 LYPLAL1 CABP5 RSPH14 SEC14L5 AP1S2 AC011380.8 PF4V1 LAT GSTM5 AF146191.1 NCOA4 PADI4 MPL CMAHP HSPB3 SLC6A4 KCNA3 RNF212B PLAAT1 LOXHD1 SAXO6 MYZAP DRC7 MINDY1
PCDHGA10 SBSPON STX7 RAB27B WFDC3 TSC22D1 PLCH1 TRBV28 EVI2A ILK LY6G6E AQP10 CETN4P SCGB1C1 PPBP NCBP2L DCLRE1A MAPRE2 ACSBG1 OVOS2P OR2L13 TMC1 ITGB3 PRTFDC1 M1AP
DGKG SCLT1 INKA2 FTH1P20 POC1B VEPH1 MCTP1 DDX11L10 FKBP1C SV2C AC093616.4 DADB-110M10.7 XXBAC-BPG32J3.19 RP11-203M5.6 OR6R1P ARHGAP6 RP11-578C11.2 TNFSF4 BBOF1 ARHGEF9 ZGLP1 FREM3 RBX1 ZCCHC17 GSTA6P

Transcription factor: ZNF438 (zinc finger protein 438)
